# Fibroblast, Lung, Undefined

Organism: Mus musculus
Source: CellMarker 2.0
Tissue: Lung
Condition: Undefined

Marker genes (1):
- Npnt (nephronectin): experiment (PMID 33981032)

Cell Ontology: CL:0000057
Papers: Cross-tissue organization of the fibroblast lineage. Nature 2021 (PMID 33981032)
